hydrolase activity, acting on carbon-nitrogen (but not peptide) bonds, in linear amides
Candidozyma auris, Gene Ontology annotations

Catalysis of the hydrolysis of any non-peptide carbon-nitrogen bond in a linear amide.

Identifier: GO:0016811
Parent terms: is a hydrolase activity, acting on carbon-nitrogen (but not peptide) bonds
Child terms with annotated genes: amidase activity (1); ureidoglycolate hydrolase activity (2); N-acetylglucosamine-6-phosphate deacetylase activity (2); protein-malonyllysine demalonylase activity (1); histone deacetylase activity, hydrolytic mechanism (3)
Aspect: molecular function
Evidence codes: IEA electronic annotation

Genes annotated directly: enables, IEA (6):
CJI97_005393, B9J08_001950, CJI97_002991, CJI97_002132, B9J08_005309, B9J08_000845

Further genes annotated to more specific terms (9):
CJI97_002819, B9J08_002917, B9J08_003838, B9J08_000752, B9J08_002594, B9J08_000298, B9J08_004747, CJI97_000299, CJI97_003911
